Organism: Homo sapiens
Source: Harmonizome dataset HMDB Metabolites of Enzymes
Set type: metabolite
Association: protein-metabolite associations by manual literature curation
Measurement: association by literature curation

Genes (34):
APOA1 APOA4 APOA5 APOB APOC3 APOE CD36 CEL CES1 CETP CPT1A CPT1B CPT2 DGAT1 DGAT2 LIPA LIPC LIPE LIPF LIPG LPL MGLL MOGAT1 MOGAT2 MOGAT3
MTTP P4HB PLB1 PNLIP PNLIPRP1 PNLIPRP2 PNPLA3 PNPLA4 SLC27A1

Set: TG(22:0/22:1(13Z)/18:4(6Z,9Z,12Z,15Z))
Link: http://www.hmdb.ca/metabolites/HMDB46600
